Organism: Homo sapiens
Source: Orphanet rare diseases and associated genes

Associated genes (2):
- SMARCA4 (SWI/SNF related BAF chromatin remodeling complex subunit ATPase 4): disease-causing germline mutation(s), PMID:20137775 PMID:21566516
- SMARCB1 (SWI/SNF related BAF chromatin remodeling complex subunit B1): disease-causing germline mutation(s) (loss of function), PMID:10521299

Disease: Rhabdoid tumor predisposition syndrome
Identifier: ORPHA:231108
Parent terms: is a Inherited cancer-predisposing syndrome
